Structure: rectal epithelium
Species: Caenorhabditis elegans
Database: WormBase anatomy annotations
Description: epithelium connecting intestine and anus.
Identifier: WBbt:0005800
Parent terms: is a hypodermis; part of rectum
Child terms with annotated genes: K' cell (958); Y cell (943); F cell (809); U cell (809)
Further genes annotated only to more specific terms: 1385

Genes expressed here (57):
- aakg-4 (CBS domain-containing protein): WBPaper00044832
- aakg-5 (CBS domain-containing protein): WBPaper00044832
- add-1 (Adducin-related protein 1;Class II aldolase/adducin N-terminal domain-containing protein): WBPaper00006525; WBPaper00040733
- akt-2 (Serine/threonine-protein kinase akt-2): WBPaper00003173
- amx-2 (monoamine oxidase): partial, WBPaper00046811
- C01B10.3 (Endonuclease/exonuclease/phosphatase family protein): WBPaper00027104
- cdh-4 (Cadherin-4): WBPaper00006525; WBPaper00027104; WBPaper00031584
- cle-1 (Collagen alpha-1(XVIII) chain;Endostatin domain-containing protein;Fibronectin type-III domain-containing protein): WBPaper00004615
- crb-3 (Syndecan): partial, WBPaper00046449
- crml-1 (CARMIL pleckstrin homology domain-containing protein): WBPaper00032941
- crp-1 (Cdc-42 Related Protein): WBPaper00025137
- ddb-1 (DNA damage-binding protein 1): WBPaper00028868
- dgn-1 (Dystroglycan 1): WBPaper00027321
- dop-4 (Dopamine receptor 4): WBPaper00026646
- dpy-31 (Zinc metalloproteinase dpy-31): WBPaper00024637; WBPaper00035910
- egl-5 (Homeobox protein egl-5): WBPaper00003426; WBPaper00031556
- exc-4 (Chloride intracellular channel exc-4): WBPaper00006263
- exc-5 (DH domain-containing protein): WBPaper00004746
- F13D12.3 (Prion-like-(Q/N-rich)-domain-bearing protein): WBPaper00027104
- gmap-2 (GM2 Activator Protein family member): WBPaper00064675
- gon-14 (HAT C-terminal dimerization domain-containing protein): WBPaper00024213
- hst-3.1 (Sulfotransferase domain-containing protein): WBPaper00041895
- igcm-3 (Ig-like domain-containing protein): WBPaper00033047
- inx-10 (Innexin;Innexin-10): WBPaper00005286
- itr-1 (Inositol 1,4,5-trisphosphate receptor itr-1): WBPaper00003693; WBPaper00004568
- K10C3.4 (Transmembrane protein 98): WBPaper00032230
- lap-1 (Leucine aminopeptidase 1): uncertain, WBPaper00004658
- lin-26 (Transcription factor lin-26): WBPaper00031556
- mab-10 (NAB transcription cofactor mab-10): WBPaper00040121
- mir-57 (ncRNA): WBPaper00037133
- nas-27 (Zinc metalloproteinase nas-27): WBPaper00035910
- nas-30 (Zinc metalloproteinase nas-30): WBPaper00035910
- nas-37 (Zinc metalloproteinase nas-37): WBPaper00006525; WBPaper00024579; WBPaper00035910
- nas-7 (Zinc metalloproteinase nas-7): WBPaper00035910
- ncr-1 (NPC intracellular cholesterol transporter 1 homolog 1): WBPaper00024550
- nhr-25 (Nuclear hormone receptor family member nhr-25): uncertain, WBPaper00004124
- nhr-41 (Nuclear Hormone Receptor family;Nuclear hormone receptor E75;Nuclear receptor): WBPaper00006412
- nhr-69 (Nuclear hormone receptor family member nhr-69): WBPaper00006412
- nhr-85 (Nuclear hormone receptor family member nhr-85): WBPaper00006412
- pcdr-1 (Melatonin receptor pdcr-1): WBPaper00056127
- peb-1 (FLYWCH-type zinc finger-containing protein peb-1): uncertain, WBPaper00004526
- pes-4 (K Homology domain-containing protein): WBPaper00001752
- pes-8 (Patterned Expression Site): WBPaper00001752
- pha-4 (Defective pharyngeal development protein 4): WBPaper00003068
- pigv-1 (GPI mannosyltransferase pigv-1): WBPaper00046712
- qua-1 (Protein qua-1): WBPaper00006525 | partial, WBPaper00027129
- R02E4.1 (uncharacterized protein): WBPaper00027104
- rig-6 (Contactin rig-6): WBPaper00033047
- sek-1 (Dual specificity mitogen-activated protein kinase kinase sek-1): WBPaper00005102
- sel-2 (Putative neurobeachin homolog): WBPaper00028987
- spsb-1 (B30.2/SPRY domain-containing protein;SPRY domain-containing SOCS box protein 1;SPRY domain-containing SOCS box protein 4): WBPaper00044287
- str-250 (Seven TM Receptor): WBPaper00053510
- tag-123 (Transmembrane 9 superfamily member): WBPaper00025129
- ten-1 (EGF-like domain-containing protein;Teneurin-1;Tox-GHH domain-containing protein): WBPaper00025239
- trak-1 (HAP1 N-terminal domain-containing protein): WBPaper00031987
- tsp-21 (Tetraspanin-21): WBPaper00046810
- vav-1 (Protein vav;Protein vav-1): WBPaper00026850

Genes expressed here: WBPaper00006525 (107):
- aagr-3 (Glucosidase II subunit alpha)
- adt-3 (Peptidase M12B domain-containing protein)
- arf-1 (ADP-ribosylation factor 1-like 2)
- atp-3 (Oligomycin sensitivity conferral protein)
- best-13 (Bestrophin homolog 13)
- C10G8.8 (HABP4_PAI-RBP1 domain-containing protein;NUFIP1 domain-containing protein)
- C13F10.7 (CCHC-type domain-containing protein)
- C16C10.4 (putative histone deacetylase complex subunit SAP18)
- C17H11.6 (RBR-type E3 ubiquitin transferase)
- C30F12.2 (ATPase N2B)
- calu-1 (EF-hand domain-containing protein;Reticulocalbin-3)
- cash-1 (Striatin N-terminal domain-containing protein)
- cav-2 (Caveolin-2)
- ccdc-47 (PAT complex subunit CCDC47)
- cct-1 (T-complex protein 1 subunit alpha)
- cdr-2 (CaDmium Responsive)
- ceh-88 (Homeobox domain-containing protein)
- cest-31 (Carboxylic ester hydrolase)
- cfim-2 (Cleavage and polyadenylation specificity factor subunit 6;RRM domain-containing protein)
- ddx-19 (RNA helicase)
- dhhc-4 (DHHC-types zinc finger protein;Palmitoyltransferase;Zinc finger DHHC domain-containing protein 4)
- did-2 (Charged multivesicular body protein 1b)
- dis-3 (putative exosome complex exonuclease RRP44)
- djr-1.2 (Glutathione-independent glyoxalase DJR-1.2)
- dve-1 (Homeobox protein dve-1)
- egl-19 (Voltage-dependent L-type calcium channel subunit alpha)
- eif-3.B (Eukaryotic translation initiation factor 3 subunit B)
- eif-3.E (Eukaryotic translation initiation factor 3 subunit E)
- eif-6 (Eukaryotic translation initiation factor 6)
- enol-1 (Enolase)
- erfa-3 (GTP-eEF1A C-terminal domain-containing protein;Tr-type G domain-containing protein)
- F23F1.5 (Snurportin-1)
- F33H2.3 (Acidic leucine-rich nuclear phosphoprotein 32-related protein 1)
- F53B1.2 (Sphingomyelin synthase-related 1)
- fkb-6 (peptidylprolyl isomerase)
- gcc-1 (GRIP domain-containing protein)
- gid-1 (B30.2/SPRY domain-containing protein;CTLH domain-containing protein)
- gon-2 (LSDAT_euk domain-containing protein;Transient receptor potential channel)
- haf-7 (HAlF transporter (PGP related))
- hinf-1 (C2H2-type domain-containing protein)
- hmg-11 (HMG)
- hosl-1 (Hormone-sensitive lipase)
- ifb-1 (Intermediate filament protein ifb-1)
- isp-1 (Cytochrome b-c1 complex subunit Rieske, mitochondrial)
- kars-1 (Lysine--tRNA ligase)
- ldh-1 (L-lactate dehydrogenase)
- let-653 (Protein let-653)
- let-92 (Serine/threonine-protein phosphatase 2A catalytic subunit)
- lnkn-1 (Protein linkin)
- M106.3 (Prostaglandin reductase 2)
- maea-1 (E3 ubiquitin-protein transferase MAEA)
- mai-2 (ATPase inhibitor mai-2, mitochondrial)
- mask-1 (Ankyrin repeat and KH domain-containing protein mask-1;K Homology domain-containing protein)
- mlc-5 (Myosin-2 essential light chain)
- mrpl-38 (Large ribosomal subunit protein mL38)
- mtch-1 (Mitochondrial carrier)
- nas-38 (Zinc metalloproteinase nas-38)
- ndk-1 (Nucleoside diphosphate kinase)
- nhr-112 (Nuclear receptor domain-containing protein)
- nhr-148 (Nuclear Hormone Receptor family)
- nhr-17 (Nuclear Hormone Receptor family)
- nmad-1 (DNA N6-methyl adenine demethylase)
- nmt-1 (Glycylpeptide N-tetradecanoyltransferase;putative glycylpeptide N-tetradecanoyltransferase)
- nrd-1 (CID domain-containing protein)
- ntl-2.1 (NOT2/NOT3/NOT5 C-terminal domain-containing protein)
- paa-1 (putative serine/threonine-protein phosphatase PP2A regulatory subunit)
- pals-26 (Protein containing ALS2cr12 (ALS2CR12) signature)
- pat-12 (Protein pat-12)
- pbrm-1 (Bromo domain-containing protein;HMG box domain-containing protein)
- phac-1 (Phosphatase and actin regulator 2)
- pinn-1 (Peptidyl-prolyl cis-trans isomerase)
- ppk-2 (1-phosphatidylinositol-5-phosphate 4-kinase)
- R07E5.7 (vacuolar ATPase assembly integral membrane protein VMA21)
- rgl-1 (Ral guanine nucleotide dissociation stimulator-like 1)
- rpl-12 (Large ribosomal subunit protein uL11)
- rpl-24 (Large ribosomal subunit protein eL24)
- rpl-34 (Large ribosomal subunit protein eL34)
- rpl-7A (Large ribosomal subunit protein eL8)
- rpn-5 (PCI domain-containing protein)
- sel-9 (Suppressor/enhancer of lin-12 protein 9)
- sft-4 (Surfeit locus protein 4 homolog)
- sftb-2 (PSP proline-rich domain-containing protein)
- sir-2.2 (NAD-dependent protein deacylase sir-2.2)
- sknr-1 (BZIP domain-containing protein)
- smo-1 (Small ubiquitin-related modifier)
- snr-5 (putative small nuclear ribonucleoprotein F)
- soc-2 (Leucine-rich repeat protein soc-2)
- srbc-58 (Serpentine Receptor, class BC (Class B-like))
- svh-5 (ETS domain-containing protein;Ets-domain protein)
- swsn-4 (SWI/SNF chromatin remodeling complex core catalytic subunit swsn-4)
- sym-4 (WD repeat-containing protein 44)
- syx-6 (Putative syntaxin 6)
- T10B11.6 (Transmembrane protein 53)
- tep-1 (TEP1-F)
- tsn-1 (Staphylococcal nuclease domain-containing protein 1)
- uaf-2 (RNA-binding protein;Splicing factor U2AF 35 kDa subunit)
- unc-116 (Kinesin heavy chain)
- vig-1 (Hyaluronan/mRNA-binding protein domain-containing protein)
- vps-32.2 (pseudo)
- vps-52 (Vacuolar protein sorting-associated protein 52 homolog)
- wwp-1 (E3 ubiquitin-protein ligase wwp-1)
- Y53C12B.1 (U3 small nucleolar RNA-associated protein 13 C-terminal domain-containing protein)
- Y54F10AL.1 (GDT1 family protein)
- Y54G11A.7 (Tetratricopeptide repeat protein 38)
- Y75B8A.7 (U3 small nucleolar ribonucleoprotein MPP10)
- ZK792.1 (Acid phosphatase-like protein 2)
- ZK829.7 (Enoyl reductase (ER) domain-containing protein)

Genes expressed here: WBPaper00006525; WBPaper00028754 (4):
grd-12 grl-10 grl-17 grl-4

Genes expressed here: WBPaper00028754 (8):
- grd-13 (GRounDhog (hedgehog-like family))
- grd-14 (GRounDhog (hedgehog-like family))
- grd-5 (Ground-like domain-containing protein)
- grl-29 (Ground-like domain-containing protein)
- grl-5 (Ground-like domain-containing protein)
- grl-8 (Ground-like domain-containing protein)
- hog-1 (HintN domain-containing protein)
- wrt-10 (WaRThog (hedgehog-like family))

Genes expressed here: WBPaper00034741 (5):
inx-12, inx-13, inx-3, inx-8, inx-9
